Organism: Homo sapiens
Source: ENCODE eCLIP, as collected in the RBP Gene Set Collection v1.0 (part 2 of 2)
Content: genes whose RNA carries reproducible eCLIP peaks of the protein in the named cell line

Bound RNAs, continued:
MYLK3, MYO18A, MYO18B, MYO19, MYO1C, MYO1D, MYO9B, MYRF, MYSM1, MZF1, N4BP3, NAA10, NAA15, NAA16, NAA25, NAA40, NAB2, NACA, NADK, NADK2, NADSYN1, NAE1, NAMPT, NANS, NAP1L1,
NAP1L4, NAPA, NAPB, NAPG, NAPRT, NARF, NARS1, NASP, NAT10, NAT14, NAT9, NAXD, NBAS, NBEAL2, NBN, NBPF1, NBR1, NCAPD2, NCAPD3, NCAPG, NCAPG2, NCAPH, NCAPH2, NCBP1, NCDN,
NCKAP1, NCKIPSD, NCLN, NCOA3, NCOA4, NCOR1, NCOR2, NCR3LG1, NCSTN, NDC1, NDC80, NDE1, NDFIP1, NDOR1, NDRG1, NDRG2, NDST1, NDST2, NDUFA1, NDUFA10, NDUFA13, NDUFA5, NDUFA7, NDUFA9, NDUFAB1,
NDUFAF5, NDUFB10, NDUFB11, NDUFB2, NDUFB7, NDUFB8, NDUFB9, NDUFS1, NDUFS2, NDUFS3, NDUFS6, NDUFS7, NDUFS8, NDUFV1, NDUFV2, NECAB3, NECAP1, NECAP2, NECTIN2, NEK2, NEK9, NELFA, NELFB, NELFCD, NELFE,
NEMF, NEMP1, NET1, NEU1, NEURL4, NF1, NFAT5, NFATC2, NFATC2IP, NFATC3, NFE2, NFE2L1, NFE2L2, NFIC, NFIX, NFKBIA, NFKBID, NFKBIZ, NFRKB, NFS1, NFX1, NFYA, NFYC, NGDN, NGLY1,
NHERF1, NHERF2, NHSL3, NIBAN1, NIBAN2, NIFK, NIHCOLE, NIPA1, NIPBL, NIPSNAP1, NIPSNAP2, NISCH, NKTR, NLK, NLRP1, NLRP2, NMD3, NME1, NME1-NME2, NME2, NME4, NMRAL1, NMT1, NMU, NNT,
NOAZFP, NOB1, NOC2L, NOC4L, NOL11, NOL12, NOL4L, NOL6, NOL7, NOL8, NOL9, NOLC1, NOM1, NONO, NOP14, NOP16, NOP2, NOP53, NOP56, NOP58, NOSIP, NOTCH1, NOTUM, NOXA1, NPDC1,
NPEPL1, NPEPPS, NPHP4, NPIPA1, NPLOC4, NPM1, NPRL2, NPRL3, NPTN, NQO2, NR1H2, NR2C2, NR2F2, NR2F6, NR4A2, NRAS, NRBF2, NRBP1, NRBP2, NRDC, NRGN, NRM, NSD2, NSD3, NSDHL,
NSFL1C, NSMF, NSUN2, NSUN4, NSUN5, NSUN5P1, NSUN6, NT5C3A, NT5C3B, NT5DC2, NTMT1, NTRK1, NUB1, NUBP2, NUCB1, NUCKS1, NUCLEOLIN, NUDC, NUDCD2, NUDT1, NUDT16, NUDT19, NUDT22, NUDT3, NUDT4,
NUFIP2, NUMA1, NUMB, NUMBL, NUP107, NUP133, NUP153, NUP155, NUP160, NUP188, NUP205, NUP210, NUP214, NUP35, NUP37, NUP58, NUP85, NUP88, NUP93, NUP98, NUS1, NUSAP1, NUTF2, NVL, NXF1,
OARD1, OAT, OAZ1, OBSCN, OCIAD1, OCRL, ODC1, ODR4, OFD1, OGA, OGDH, OGFOD1, OGFOD2, OGFR, OGT, OIP5, OIP5-AS1, OLA1, OPLAH, OR51B5, ORC1, ORC3, ORC4, ORC6, OS9,
OSBP, OSBPL2, OSBPL7, OSBPL8, OSBPL9, OST4, OSTC, OTUB1, OTUD4, OTUD5, OTUD6B, OVCA2, OXNAD1, OXSR1, P3H1, P3H3, P4HA1, P4HB, PA2G4, PAAF1, PABPC1, PABPC1L, PABPC4, PABPN1, PACS1,
PACSIN2, PAF1, PAFAH1B2, PAIP1, PAIP2, PAK2, PAK4, PAM16, PAN2, PANK2, PANK3, PANK4, PAPLN, PAPOLA, PAPOLG, PAQR3, PARK7, PARN, PARP1, PARP12, PARP2, PARP6, PARPBP, PARVB, PATL1,
PAXBP1, PAXIP1, PAXX, PBRM1, PBX2, PBX4, PBXIP1, PCBP2, PCBP2-OT1, PCCB, PCED1A, PCF11, PCGF2, PCGF3, PCID2, PCIF1, PCK2, PCM1, PCMT1, PCNA, PCNP, PCNT, PCNX3, PCOLCE, PCOLCE-AS1,
PCSK4, PCSK6, PCSK9, PCYT1A, PCYT2, PDAP1, PDCD10, PDCD11, PDCD2, PDCD6, PDCD6-AHRR, PDCD6IP, PDE4A, PDE4DIPP2, PDE8A, PDHA1, PDIA3, PDIA4, PDIA5, PDIA6, PDK1, PDLIM7, PDPK1, PDPR, PDPR2P,
PDRG1, PDS5A, PDXDC1, PDXDC2P, PDXDC2P-NPIPB14P, PDXK, PEAK1, PEDS1, PEDS1-UBE2V1, PEF1, PELP1, PER1, PES1, PET100, PEX11B, PEX14, PEX16, PEX19, PEX26, PEX5, PEX6, PFAS, PFDN5, PFKFB2, PFKFB3,
PFKFB4, PFKL, PFKP, PFN1, PGAM1, PGAM5, PGAP6, PGD, PGK1, PGPEP1, PGRMC2, PHACTR4, PHAF1, PHB1, PHB2, PHC2, PHF1, PHF10, PHF12, PHF14, PHF19, PHF2, PHF20, PHF21A, PHF23,
PHF5A, PHIP, PHKA2, PHKB, PHKG2, PHLDB1, PHLDB3, PHPT1, PHRF1, PHYKPL, PI4KA, PI4KAP2, PI4KB, PIAS1, PICALM, PICK1, PIDD1, PIEZO1, PIF1, PIGQ, PIGS, PIGT, PIGZ, PIH1D1, PIK3CB,
PIK3CD, PIK3R2, PILRB, PIM1, PIM2, PIM3, PIN1, PIP4K2A, PIP4K2C, PIP4P1, PIP5K1C, PISD, PITHD1, PITPNB, PITPNM1, PITPNM2, PITRM1, PITX1, PJA2, PKD1, PKD1P3, PKD1P4, PKD1P6, PKD1P6-NPIPP1, PKM,
PKMYT1, PKN1, PKN3, PKP3, PKP4, PLA2G4B, PLA2G6, PLBD2, PLCB3, PLCD1, PLCG1, PLCXD1, PLD3, PLEC, PLEKHA4, PLEKHA5, PLEKHA8, PLEKHB2, PLEKHG2, PLEKHH3, PLEKHJ1, PLEKHM2, PLIN3, PLK1, PLK3,
PLOD1, PLOD3, PLPPR2, PLPPR3, PLSCR3, PLXNA1, PLXNA3, PLXNB1, PLXNB2, PMF1, PMF1-BGLAP, PML, PMM1, PMM2, PMPCA, PMPCB, PMS2, PMS2P1, PMS2P3, PMS2P7, PNCK, PNISR, PNKD, PNKP, PNN,
PNO1, PNPLA2, PNPLA6, PNPT1, PNRC2, POFUT1, POFUT2, POGZ, POLA1, POLA2, POLD1, POLD2, POLD4, POLDIP2, POLDIP3, POLE, POLE2, POLE3, POLG, POLG2, POLGARF, POLH, POLL, POLN, POLR1A,
POLR1B, POLR1D, POLR1E, POLR1G, POLR2A, POLR2B, POLR2C, POLR2E, POLR2F, POLR2G, POLR2H, POLR2J2, POLR2J2-UPK3BL1, POLR2J4, POLR3A, POLR3D, POLR3E, POLR3GL, POLR3K, POLRMT, POM121, POM121C, POMGNT1, POMP, POMT1,
POMT2, POR, POTEE, POU2F1, PPAN, PPAN-P2RY11, PPARD, PPARGC1B, PPFIA1, PPFIA3, PPFIA4, PPIA, PPIB, PPIE, PPIF, PPIG, PPIH, PPIL2, PPM1F, PPM1G, PPM1J, PPM1N, PPME1, PPOX, PPP1CA,
PPP1CB, PPP1CC, PPP1R10, PPP1R11, PPP1R12A, PPP1R12B, PPP1R12C, PPP1R14B, PPP1R15A, PPP1R2, PPP1R35, PPP1R8, PPP1R9B, PPP2CA, PPP2R1A, PPP2R1B, PPP2R2A, PPP2R2D, PPP2R3B, PPP2R5A, PPP2R5C, PPP2R5D, PPP3CC, PPP4C, PPP4R1,
PPP4R2, PPP5C, PPP6R1, PPP6R2, PPP6R3, PPRC1, PPT2, PPT2-EGFL8, PPTC7, PQBP1, PRAME, PRC1, PRCC, PRDM15, PRDM4, PRDX1, PRDX2, PRDX3, PRDX4, PRDX5, PRDX6, PREB, PRELID1, PRELID3B, PRICKLE3,
PRICKLE4, PRKAB1, PRKAB2, PRKCB, PRKCSH, PRKD2, PRKDC, PRKRIP1, PRMT1, PRMT2, PRMT2IP, PRMT5, PRMT7, PROSER1, PROSER3, PRP4K, PRPF19, PRPF3, PRPF31, PRPF38A, PRPF38B, PRPF39, PRPF4, PRPF40A, PRPF6,
PRPF8, PRPSAP1, PRPSAP2, PRR11, PRR13, PRR14, PRR3, PRR5, PRR5-ARHGAP8, PRRC1, PRRC2A, PRRC2B, PRRC2C, PRSS21, PRSS8, PSAP, PSAT1, PSD4, PSMA1, PSMA3, PSMA3-AS1, PSMA4, PSMA5, PSMA7, PSMB1,
PSMB2, PSMB3, PSMB4, PSMB6, PSMC1, PSMC2, PSMC3, PSMC4, PSMC5, PSMC6, PSMD1, PSMD10, PSMD11, PSMD12, PSMD13, PSMD14, PSMD2, PSMD3, PSMD4, PSMD5, PSMD7, PSMD8, PSMD9, PSME1, PSME3,
PSME3IP1, PSME4, PSMG3, PSPC1, PSRC1, PSTPIP2, PTBP1, PTBP2, PTBP3, PTCD1, PTCD3, PTDSS2, PTGES2, PTGES3, PTGES3L-AARSD1, PTGFRN, PTH2R, PTK2, PTK2B, PTK7, PTMA, PTMS, PTOV1, PTP4A1, PTP4A2,
PTP4A3, PTPA, PTPMT1, PTPN1, PTPN12, PTPN23, PTPN7, PTPRA, PTPRC, PTPRF, PTPRH, PTPRS, PTPRVP, PTTG1, PTTG1IP, PUF60, PUM1, PUM2, PUS1, PUS1-AS1, PUS7, PUSL1, PVR, PVRIG2P, PVT1,
PWP1, PWP2, PWWP3A, PXN, PYCR1, PYCR2, PYGB, PYGO2, QARS1, QDPR, QKI, QPCTL, QPRT, QRICH1, QSOX2, R3HCC1, R3HDM2, R3HDM4, RAB11A, RAB11B, RAB11FIP1, RAB11FIP4, RAB14, RAB1B, RAB26,
RAB27A, RAB30-DT, RAB3GAP1, RAB3GAP2, RAB3IL1, RAB4B, RAB4B-EGLN2, RAB5A, RAB5B, RAB5IF, RAB7A, RAB8A, RABGAP1, RABGGTB, RABL6, RAC2, RACGAP1, RACK1, RAD1, RAD18, RAD21, RAD23A, RAD23B, RAD50, RAD51,
RAD51D, RAD54L, RAD9A, RADIL, RAE1, RAF1, RALBP1, RALGDS, RALY, RAMAC, RAN, RANBP1, RANBP10, RANBP3, RANBP9, RANGAP1, RAP1GAP, RAPGEF1, RAPGEF2, RAPGEF6, RARG, RARS1, RARS2, RASA3, RASGEF1A,
RASSF1, RASSF7, RAVER1, RB1CC1, RBAK-RBAKDN, RBBP4, RBBP5, RBBP6, RBCK1, RBFA, RBIS, RBL1, RBL2, RBM10, RBM14, RBM14-RBM4, RBM15, RBM17, RBM19, RBM22, RBM23, RBM25, RBM26, RBM27, RBM28,
RBM3, RBM33, RBM34, RBM38, RBM39, RBM4, RBM42, RBM45, RBM48, RBM5, RBM6, RBM8A, RBMX, RBPJ, RBSN, RC3H1, RC3H2, RCC1, RCC2, RCCD1, RCE1, RCL1, RCOR1, RCSD1, RDH10,
RDH11, RDH13, RECQL4, REEP4, RELA, RELCH, RELT, RENBP, REPIN1, RERE, RESF1, RETREG2, RETSAT, REV1, REX1BD, REXO1, REXO2, REXO4, REXO5, RFC1, RFC2, RFC4, RFC5, RFESD, RFLNA,
RFWD3, RFX1, RFX2, RFX7, RFXANK, RGL2, RGS14, RHAG, RHBDD3, RHBDF1, RHEB, RHOA, RHOBTB1, RHOBTB3, RHOC, RHOF, RHOT1, RHOT2, RIC1, RIC8A, RICTOR, RIF1, RILP, RILPL1, RING1,
RINT1, RIOK1, RIOK3, RIPOR1, RIPOR3, RLF, RLIM, RMDN3, RMND5B, RN7SKP173, RN7SKP70, RNASET2, RNF10, RNF103, RNF103-CHMP3, RNF111, RNF114, RNF121, RNF123, RNF126, RNF138, RNF145, RNF149, RNF166, RNF168,
RNF181, RNF185, RNF187, RNF207, RNF213, RNF214, RNF215, RNF216, RNF216P1, RNF217, RNF220, RNF24, RNF4, RNF40, RNF44, RNF5, RNF7, RNF8, RNFT2, RNH1, RNPEP, RNPEPL1, RNPS1, RNU2-2, RNU2-36P,
RNU6-1, RNU6-32P, RNU6-33P, RNU6-36P, RNU6-3P, RNU6-42P, RNU6-45P, RNU6-46P, RNU6-6P, RNU6-9, ROCK2, ROGDI, RP9, RP9P, RPAIN, RPAP3, RPF2, RPIA, RPL10, RPL10A, RPL11, RPL12, RPL13, RPL13A, RPL14,
RPL15, RPL17, RPL17-C18orf32, RPL18, RPL18A, RPL19, RPL21, RPL22, RPL22L1, RPL23, RPL23A, RPL24, RPL26, RPL27, RPL28, RPL29, RPL3, RPL30, RPL31, RPL32, RPL32P3, RPL34, RPL35, RPL35A, RPL36,
RPL36A, RPL36A-HNRNPH2, RPL36AL, RPL37, RPL37A, RPL38, RPL39, RPL4, RPL41, RPL5, RPL6, RPL7, RPL7A, RPL7L1, RPL8, RPL9, RPLP0, RPLP1, RPLP2, RPN2, RPRD1B, RPS10, RPS10-NUDT3, RPS11, RPS12,
RPS13, RPS14, RPS15, RPS15A, RPS16, RPS17, RPS18, RPS19, RPS2, RPS20, RPS21, RPS23, RPS24, RPS25, RPS26, RPS27, RPS27A, RPS28, RPS29, RPS3, RPS3A, RPS4X, RPS5, RPS6, RPS6KA1,
RPS6KA4, RPS6KB1, RPS6KB2, RPS6KC1, RPS7, RPS8, RPS9, RPSA, RPTOR, RPUSD3, RRAGC, RRBP1, RREB1, RRM1, RRM2, RRP1, RRP12, RRP1B, RRP36, RRP7A, RRP7BP, RRP8, RSAD1, RSBN1, RSF1,
RSKR, RSL1D1, RSL24D1, RSPRY1, RSRC2, RSRP1, RTCA, RTCB, RTEL1, RTEL1-TNFRSF6B, RTF1, RTL10, RTL8A, RTN3, RTN4, RTRAF, RTTN, RUBCN, RUFY1, RUNDC1, RUNX1, RUSC1, RUSC2, RUSF1, RUVBL2,
RWDD3, RXRB, RYBP, RYR1, S100A13, S100PBP, SAAL1, SACK1A, SACK1D, SACK1H, SACM1L, SACS, SAE1, SAFB, SAFB2, SAMD4B, SAMM50, SAMSN1, SAP130, SAP30BP, SAR1A, SAR1B, SARNP, SARS1, SARS2,
SART1, SART3, SASS6, SAT1, SATB2, SAV1, SBF1, SBNO1, SBNO2, SCAF1, SCAF4, SCAF8, SCAMP2, SCAMP4, SCAP, SCARB1, SCD, SCHLAP1, SCLY, SCO1, SCRIB, SCRN2, SCYL1, SDE2, SDF2L1,
SDF4, SDHA, SDHAP1, SDHAP2, SDHAP4, SDHB, SDHD, SEC13, SEC14L1, SEC16A, SEC22C, SEC24A, SEC24C, SEC24D, SEC31A, SEC31B, SEC61A1, SEC61G, SEC63, SECISBP2, SECISBP2L, SEL1L3, SELENBP1, SELENOM, SELENON,
SELENOW, SEMA4B, SEMA4C, SEMA6B, SEMA7A, SENP1, SENP2, SENP3, SENP3-EIF4A1, SENP6, SENP7, SEPTIN11, SEPTIN2, SEPTIN5, SEPTIN6, SEPTIN7, SEPTIN8, SEPTIN9, SERBP1, SERF2, SERHL, SERPINB6, SERPINB9, SERPINF1, SESN2,
SET, SETD1A, SETD1B, SETD2, SETD4, SETD5, SETD6, SETDB1, SETX, SF1, SF3A1, SF3A2, SF3A3, SF3B1, SF3B2, SF3B3, SF3B4, SFI1, SFMBT2, SFPQ, SFSWAP, SFT2D1, SFXN1, SFXN2, SFXN4,
SGMS1, SGO1, SGSH, SGSM3, SGTA, SH2B1, SH2B3, SH2D3A, SH3BP1, SH3BP5L, SH3GL1, SH3GLB2, SHARPIN, SHC1, SHCBP1, SHMT2, SHOX2, SHPRH, SIDT2, SIGIRR, SIKE1, SIN3A, SIN3B, SINHCAF, SIPA1,
SIRAL2, SIRT1, SIRT2, SIRT6, SIRT7, SIVA1, SKA1, SKA3, SKI, SKIC2, SKIC3, SKIC8, SKP2, SLBP, SLC10A3, SLC11A2, SLC12A4, SLC12A7, SLC12A9, SLC15A4, SLC16A1, SLC19A1, SLC19A2, SLC1A5, SLC20A1,
SLC22A4, SLC25A1, SLC25A10, SLC25A17, SLC25A23, SLC25A25, SLC25A28, SLC25A29, SLC25A3, SLC25A37, SLC25A39, SLC25A4, SLC25A42, SLC25A5, SLC25A6, SLC26A6, SLC29A1, SLC29A2, SLC2A1, SLC2A1-DT, SLC2A3, SLC2A4RG, SLC2A8, SLC30A10, SLC30A5,
SLC30A9, SLC33A2, SLC35A1, SLC35A2, SLC35A4, SLC35B1, SLC35B2, SLC35D1, SLC35E1, SLC35E2B, SLC35F5, SLC35F6, SLC35H1, SLC37A3, SLC37A4, SLC38A1, SLC38A12, SLC38A2, SLC38A5, SLC39A14, SLC39A3, SLC39A4, SLC39A7, SLC3A2, SLC40A1,
SLC41A3, SLC43A1, SLC43A3, SLC44A2, SLC44A4, SLC4A1AP, SLC4A2, SLC50A1, SLC5A6, SLC66A1, SLC67A1, SLC6A6, SLC6A8, SLC71A1, SLC75A1, SLC7A1, SLC7A5, SLC7A6, SLC8B1, SLC9A5, SLC9A8, SLC9D1, SLTM, SLU7, SLX1A,
SLX1A-SULT1A3, SLX9, SMAD4, SMAD6, SMAP2, SMARCA2, SMARCA4, SMARCA5, SMARCAD1, SMARCC1, SMARCC2, SMARCD1, SMARCD2, SMC1A, SMC3, SMC4, SMC5, SMC6, SMCHD1, SMG1, SMG5, SMG6, SMG7, SMIM1, SMIM29,
SMNDC1, SMPD4, SMPD4BP, SMTN, SMU1, SMUG1, SMURF2, SMYD3, SNAI1, SNAP29, SNAP47, SNAPC4, SNAPIN, SND1, SNF8, SNHG1, SNHG12, SNHG15, SNHG16, SNHG17, SNHG19, SNHG20, SNHG21, SNHG25, SNHG26,
SNHG29, SNHG3, SNHG32, SNHG4, SNHG5, SNHG6, SNHG7, SNHG8, SNORA27, SNORA62, SNORD105B, SNORD34, SNORD41, SNORD48, SNORD4B, SNORD5, SNORD58B, SNORD58C, SNORD60, SNORD61, SNORD88B, SNRNP200, SNRNP25, SNRNP40, SNRNP48,
SNRNP70, SNRPA, SNRPA1, SNRPB, SNRPC, SNRPD1, SNRPE, SNRPF, SNRPG, SNU13, SNW1, SNX1, SNX17, SNX5, SNX6, SNX9, SOCS1, SOCS2, SOD1, SOD2, SON, SORT1, SP3, SP4, SPACA6,
SPAG4, SPAG5, SPCS2, SPCS3, SPEG, SPEN, SPG11, SPG7, SPHK1, SPOP, SPOUT1, SPPL2B, SPRED2, SPSB3, SPTA1, SPTB, SPTBN1, SPTBN2, SPTLC1, SQLE, SQSTM1, SRBD1, SRCAP, SREBF1, SREBF2,
SREK1, SRF, SRGAP2, SRM, SRP14, SRP19, SRP68, SRP72, SRPK1, SRPK2, SRPRA, SRRM1, SRRM2, SRRT, SRSF1, SRSF10, SRSF11, SRSF2, SRSF3, SRSF4, SRSF5, SRSF6, SRSF7, SRSF9, SS18,
SS18L1, SSB, SSBP3, SSBP4, SSR1, SSR3, SSR4, SSRP1, SSX1, SSX2IP, SSX3, ST13, ST3GAL1, ST3GAL2, ST3GAL3, ST6GALNAC1, ST6GALNAC4, ST6GALNAC6, STAG2, STAG3L5P-PVRIG2P-PILRB, STAM, STAMBP, STARD10, STARD3, STARD4,
STARD7, STARD8, STAT2, STAT3, STAT5A, STAT5B, STAT6, STAU1, STIL, STIM1, STIM2, STING1, STIP1, STK11, STK11IP, STK25, STK26, STK4, STK40, STMN1, STON2, STRADA, STRIP1, STRIP2, STRN3,
STRN4, STT3A, STUB1, STX16, STX16-NPEPL1, STX2, STX5, STX7, STXBP2, STXBP5, SUB1, SUCO, SUDS3, SUGP1, SUGP2, SUGT1P4-STRA6LP-CCDC180, SUMF2, SUMO2, SUMO3, SUN1, SUN2, SUPT4H1, SUPT5H, SUPT6H, SUPT7L,
SUPV3L1, SURF4, SURF6, SUSD1, SUSD6, SUZ12P1, SYAP1, SYCP2L, SYF2, SYMPK, SYNCRIP, SYNGAP1, SYNGR1, SYNGR2, SYNJ2, SYNRG, SYPL1, SYTL1, SYVN1, SZRD1, SZT2, TAB1, TACC1, TACC3, TADA1,
TAF1, TAF10, TAF11, TAF15, TAF1C, TAF1D, TAF2, TAF4, TAF4B, TAF6L, TAF8, TAFAZZIN, TAL1, TALDO1, TAMM41, TANGO2, TAOK1, TAOK2, TAOK3, TAP2, TAPBP, TAPT1, TARBP1, TARBP2, TARDBP,
TARS1, TARS2, TASOR2, TATDN3, TBC1D10B, TBC1D13, TBC1D14, TBC1D17, TBC1D20, TBC1D22B, TBC1D32, TBC1D9B, TBCD, TBCE, TBL1XR1, TBL2, TBP, TBX1, TBX18, TCAM1P, TCERG1, TCF12, TCF19, TCF20, TCF25,
TCF3, TCIRG1, TCOF1, TCP1, TDP1, TDP2, TEDC2, TELO2, TENT4A, TERF2, TESC, TESMIN, TET1, TET3, TEX10, TEX22, TEX261, TFAM, TFDP1, TFDP2, TFE3, TFR2, TFRC, TGDS, TGFB1,
TGIF1, TGIF2-RAB5IF, TGM2, TGS1, THAP12, THAP3, THAP4, THAP7, THAP9-AS1, THOC2, THOC5, THOP1, THRAP3, THUMPD1, THUMPD2, TIA1, TIAL1, TICRR, TIMCC, TIMELESS, TIMM17A, TIMM17B, TIMM23B, TIMM23B-AGAP6, TIMM44,
TIMM50, TIMM9, TIMP1, TJAP1, TJP1, TJP2, TK1, TK2, TKFC, TKT, TLCD4-RWDD3, TLE3, TLE5, TLK1, TLK2, TLN1, TM9SF4, TMA16, TMBIM1, TMBIM6, TMC6, TMCO1, TMCO6, TMED4, TMED9,
TMEM116, TMEM120B, TMEM127, TMEM129, TMEM131, TMEM131L, TMEM138, TMEM141, TMEM14B, TMEM14C, TMEM161A, TMEM164, TMEM181, TMEM183A, TMEM201, TMEM209, TMEM214, TMEM218, TMEM219, TMEM222, TMEM242, TMEM245, TMEM248, TMEM256-PLSCR3, TMEM258,
TMEM259, TMEM263, TMEM33, TMEM39A, TMEM39B, TMEM41A, TMEM44, TMEM50A, TMEM50B, TMEM54, TMEM63A, TMEM63B, TMEM69, TMEM79, TMEM86B, TMEM87A, TMEM9, TMEM91, TMEM94, TMEM9B-AS1, TMF1, TMOD1, TMOD3, TMSB10, TMSB4X,
TMUB1, TMX1, TNFAIP2, TNFRSF10A, TNFRSF10B, TNFRSF12A, TNFRSF14, TNFRSF1B, TNFSF9, TNIP1, TNIP2, TNKS, TNKS2, TNNT1, TNPO1, TNPO2, TNPO3, TNRC18, TNRC6A, TNS1, TOE1, TOMM20, TOMM34, TOMM40, TOMM40L,
TOMM6, TOMM7, TOMM70, TONSL, TOP1, TOP2A, TOP2B, TOP3A, TOP3B, TOPBP1, TOR1A, TOR1AIP1, TOR1AIP2, TOR1B, TOR2A, TOR3A, TOR4A, TP53, TP53BP1, TP53BP2, TPCN1, TPD52L2, TPGS2, TPI1, TPM1,
TPM3, TPM4, TPP2, TPR, TPRA1, TPRKB, TPST2, TPT1, TPTE, TPTEP1, TPTEP2-CSNK1E, TPX2, TRA2A, TRA2B, TRABD, TRAF2, TRAF4, TRAF7, TRAFD1, TRAK1, TRAK2, TRAP1, TRAPPC10, TRAPPC2L, TRAPPC3,
TRAPPC4, TRAPPC6A, TREX2, TRIB2, TRIB3, TRIM11, TRIM13, TRIM24, TRIM25, TRIM27, TRIM28, TRIM33, TRIM35, TRIM37, TRIM38, TRIM39, TRIM39-RPP21, TRIM4, TRIM41, TRIM45, TRIM58, TRIM65, TRIP10, TRIP12, TRIP6,
TRIT1, TRMT1, TRMT11, TRMT2A, TRMU, TRNAU1AP, TROAP, TRPC4AP, TRPM4, TRPM7, TRPV2, TRRAP, TRUB2, TSC1, TSC2, TSC22D1, TSC22D2, TSC22D4, TSEN2, TSEN54, TSFM, TSLIG1, TSLIG3C, TSN, TSNAX,
TSNAX-DISC1, TSPAN14, TSPAN32, TSPO, TSR1, TSR2, TSR3, TSTD2, TSTD3P, TTBK2, TTC12, TTC13, TTC14, TTC17, TTC19, TTC21B, TTC3, TTC31, TTC38, TTC4, TTC7B, TTC9C, TTF2, TTI1, TTK,
TTL, TTLL12, TTLL3, TTLL4, TTLL5, TTYH3, TUBA1B, TUBA1C, TUBB, TUBB2A, TUBB4B, TUBGCP2, TUBGCP3, TUBGCP4, TUBGCP5, TUBGCP6, TUFM, TUT4, TUT7, TWF1, TXLNA, TXLNG, TXN2, TXNDC11, TXNDC5,
TXNIP, TXNL1, TXNRD1, TXNRD2, TYK2, TYMS, TYRO3, U2AF2, U2SURP, UAP1, UBA1, UBA2, UBA3, UBA52, UBA6, UBAC1, UBALD2, UBAP2, UBAP2L, UBC, UBE2A, UBE2B, UBE2D2, UBE2D3, UBE2E1,
UBE2F, UBE2F-SCLY, UBE2G2, UBE2H, UBE2I, UBE2J2, UBE2L3, UBE2M, UBE2O, UBE2Q1, UBE2Q2, UBE2Q2P1, UBE2Q2P2, UBE2S, UBE2T, UBE2Z, UBE3A, UBE3B, UBE3C, UBE4A, UBE4B, UBFD1, UBL5, UBN1, UBN2,
UBP1, UBQLN1, UBQLN4, UBR1, UBR2, UBR4, UBR5, UBTF, UBXN1, UBXN11, UBXN4, UBXN6, UBXN7, UCA1, UCK1, UCKL1, UCP2, UFD1, UFM1, UGCG, UGGT1, UHMK1, UHRF1, UHRF2, UIMC1,
ULK1, ULK3, UNC119, UNC13D, UNC45A, UNK, UNKL, UPF1, UPF3B, UPK3BL3P, UQCC2, UQCC6, UQCRC1, UQCRC2, UQCRH, UQCRQ, URB1, URB2, URGCP, URGCP-MRPS24, URI1, UROD, UROS, USE1, USF1,
USP10, USP14, USP15, USP19, USP20, USP21, USP22, USP24, USP3, USP32, USP34, USP35, USP36, USP39, USP4, USP42, USP48, USP6NL, USP7, USP8, USP9X, UTP11, UTP14A, UTP18, UTP23,
UTP4, UTP6, UVSSA, UXT, VAMP2, VAMP3, VAPA, VARS1, VASP, VAT1, VCL, VCP, VDAC1, VDAC2, VDAC3, VEGFA, VEGFB, VEZT, VHL, VILL, VIM, VIPAS39, VKORC1, VMA22, VMP1,
VPS13A, VPS13B, VPS13C, VPS13D, VPS16, VPS25, VPS26C, VPS28, VPS29, VPS33B, VPS36, VPS37C, VPS37D, VPS39, VPS45, VPS4A, VPS51, VPS52, VPS53, VPS54, VPS72, VPS8, VRK1, VRK3, VSIG10L,
VSIR, VWDE, WAC, WARS1, WARS2-AS1, WASF2, WASH2P, WASH3P, WASH7P, WASH8P, WASH9P, WASHC1, WASL, WBP11, WBP2, WDR1, WDR12, WDR13, WDR18, WDR26, WDR27, WDR3, WDR33, WDR36, WDR37,
WDR4, WDR43, WDR45, WDR45B, WDR46, WDR48, WDR5, WDR55, WDR59, WDR62, WDR70, WDR74, WDR75, WDR77, WDR82, WDR83OS, WDR91, WDTC1, WEE1, WIPF3, WIPI2, WIZ, WNK1, WNK4, WRN,
WRNIP1, WSB1, WTAP, XAB2, XBP1, XIST, XNDC1N, XNDC1N-ZNF705EP-ALG1L9P, XPC, XPNPEP1, XPO1, XPO4, XPO5, XPO6, XPO7, XPOT, XPR1, XRCC5, XRCC6, XRN1, XYLB, XYLT2, YAE1, YAF2, YARS1,
YBX1, YBX3, YDJC, YEATS2, YES1, YIF1A, YIF1B, YIPF2, YIPF3, YJEFN3, YJU2B, YKT6, YME1L1, YPEL3, YPEL4, YRDC, YTHDC1, YTHDF1, YTHDF2, YTHDF3, YWHAB, YWHAE, YWHAQ, YWHAZ, YY1,
YY1AP1, ZBED6, ZBTB35, ZBTB4, ZBTB40, ZBTB40-IT1, ZBTB48, ZBTB7B, ZC3H11A, ZC3H12A, ZC3H14, ZC3H15, ZC3H18, ZC3H3, ZC3H4, ZC3H7A, ZC3H7B, ZC3HAV1, ZCCHC7, ZCCHC8, ZDHHC18, ZDHHC4, ZDHHC5, ZDHHC7, ZDHHC8,
ZDHHC9, ZEB2, ZFAND1, ZFAS1, ZFC3H1, ZFP1, ZFP36L1, ZFP36L2, ZFP62, ZFP69B, ZFP91, ZFP91-CNTF, ZFPL1, ZFPM1, ZFR, ZFX, ZFYVE19, ZFYVE21, ZFYVE27, ZGPAT, ZGRF1, ZHX1-C8orf76, ZKSCAN1, ZKSCAN8, ZMIZ1,
ZMIZ2, ZMYM2, ZMYM3, ZMYM4, ZMYND19, ZMYND8, ZNF106, ZNF117, ZNF12, ZNF160, ZNF184, ZNF195, ZNF197, ZNF202, ZNF207, ZNF212, ZNF217, ZNF226, ZNF24, ZNF250, ZNF251, ZNF266, ZNF271P, ZNF273, ZNF274,
ZNF276, ZNF280B, ZNF282, ZNF3, ZNF316, ZNF326, ZNF331, ZNF335, ZNF354B, ZNF367, ZNF384, ZNF385A, ZNF397, ZNF408, ZNF414, ZNF431, ZNF432, ZNF436-AS1, ZNF440, ZNF441, ZNF445, ZNF451, ZNF496, ZNF500, ZNF512,
ZNF512B, ZNF529, ZNF544, ZNF548, ZNF558, ZNF561, ZNF564, ZNF567, ZNF567-DT, ZNF581, ZNF584-DT, ZNF587, ZNF587B, ZNF589, ZNF592, ZNF598, ZNF609, ZNF611, ZNF627, ZNF638, ZNF653, ZNF655, ZNF664, ZNF672, ZNF684,
ZNF687, ZNF692, ZNF7, ZNF700, ZNF701, ZNF706, ZNF721, ZNF731P, ZNF74, ZNF746, ZNF76, ZNF764, ZNF767P, ZNF775, ZNF776, ZNF800, ZNF81, ZNF83, ZNF839, ZNF841, ZNF846, ZNF850, ZNFX1, ZRSR2, ZSCAN12,
ZSCAN16-AS1, ZSCAN18, ZSCAN25, ZSCAN29, ZSCAN30, ZSWIM8, ZWINT, ZYG11A, ZYG11B, ZYX

RNA-binding protein and cell line: AQR K562
